Total Hypotrichosis, Mari type
Homo sapiens, DisGeNET, all sources

UMLS: C1836672
Class: Disease or Syndrome

Score 0.3 or more (1):
LIPH

Score 0.1 to 0.3 (1):
LPAR6

Score below 0.1, mostly text-mined (25):
DSG4, ESR1, ADRA1A, ADRA2B, BRS3, CST6, EDNRA, GLB1, GPR42, MIF, MMP2, MMP9, MT-CO2, PTGER2, PTGS2, CCL2, SSTR4, VEGFA, LPAR2, SPAG11B, CXCR6, ACKR3, CYSLTR2, SPAG11A, MTCO2P12
